# adult circulatory system

Organism: Drosophila melanogaster
Source: FlyEnrichr library Anatomy GeneRIF
Set type: genes linked to the term through PubMed papers that mention both

Genes (19):
- amx (almondex)
- Arc1 (Activity-regulated cytoskeleton associated protein 1)
- Delta (delta)
- G9a (G9a)
- Galk (Galactokinase)
- Hand (hand)
- mir-1 (mir-1 stem loop)
- N (Notch)
- Nedd4 (Nedd4)
- Nep1 (Neprilysin 1)
- Nep2 (Neprilysin 2)
- Nep3 (Neprilysin 3)
- Nep4 (Neprilysin 4)
- org-1 (optomotor-blind-related-gene-1)
- pod1 (pod1 coronin)
- SPARC (Secreted protein, acidic, cysteine-rich)
- trr (trithorax-related)
- tup (tailup)
- wg (wingless)
